NONMMUG032923
Mus musculus, miEAA, NPInter mature

microRNAs (2):
- mmu-miR-346-5p
- mmu-miR-452-3p
